Organism: Homo sapiens
Source: Alliance of Genome Resources disease annotations
Evidence codes: IAGP association of genotype and phenotype; IEA electronic annotation

Associated genes (10):
- TUBB2A (tubulin beta 2A class IIa): implicated via orthology, IEA based on TUB2 (Sce)
- TUBB4B (tubulin beta 4B class IVb): implicated via orthology, IEA based on TUB2 (Sce)
- TUBB8B (tubulin beta 8B): implicated via orthology, IEA based on TUB2 (Sce)
- TUBB (tubulin beta class I): implicated via orthology, IEA based on TUB2 (Sce)
- TUBB3 (tubulin beta 3 class III): implicated via orthology, IEA based on TUB2 (Sce) | implicated, IAGP
- TUBB1 (tubulin beta 1 class VI): implicated via orthology, IEA based on TUB2 (Sce)
- TUBB4A (tubulin beta 4A class IVa): implicated via orthology, IEA based on TUB2 (Sce)
- TUBB8 (tubulin beta 8 class VIII): implicated via orthology, IEA based on TUB2 (Sce)
- TUBB2B (tubulin beta 2B class IIb): implicated via orthology, IEA based on TUB2 (Sce)
- TUBB6 (tubulin beta 6 class V): implicated via orthology, IEA based on TUB2 (Sce)

Disease: complex cortical dysplasia with other brain malformations 1
A complex cortical dysplasia with other brain malformations that has material basis in autosomal dominant inheritance of heterozygous mutation in the tubulin beta 3 class III (TUBB3) gene on chromosome 16q24.3.
Identifier: DOID:0090137
Synonyms: CDCBM1; cortical dysgenesis with pontocerebellar hypoplasia due to TUBB3 mutation
Parent terms: is a autosomal dominant disease; is a complex cortical dysplasia with other brain malformations
